Relations of Homo sapiens KIF24 in curated interaction databases, through Pathway Commons

KIF24 interacts with AP1M1 (IntAct/BioGRID) [PMID 32296183]; CAMSAP2 (BioGRID) [PMID 34079125]; CCNF (BioGRID) [PMID 36114006]; CCP110 (IntAct/BioGRID) [PMID 21620453, 24421332, 33961781, 35709258]; CEP76 (IntAct) [PMID 21620453]; CEP97 (IntAct/BioGRID) [PMID 21620453, 24421332, 26496610, 33961781]; CSNK2A1 (IntAct/BioGRID) [PMID 32296183]; CTC1 (BioGRID) [PMID 33961781]; CWF19L2 (IntAct/BioGRID) [PMID 32296183]; DOT1L (IntAct/BioGRID) [PMID 26496610]; DYRK1A (BioGRID) [PMID 33961781]; DYRK1B (BioGRID) [PMID 33961781]; EPDR1 (BioGRID) [PMID 33961781]; EXOSC7 (BioGRID) [PMID 34133714]; HSF2BP (IntAct/BioGRID) [PMID 32296183]; ITPRID2 (BioGRID) [PMID 33961781]; JAK1 (IntAct/BioGRID) [PMID 26496610]; KAT5 (BioGRID) [PMID 34133714]; KIAA0586 (IntAct) [PMID 24421332]; LNX1 (IntAct/BioGRID) [PMID 32296183]; MAPRE3 (BioGRID) [PMID 34079125]; MYO15B (BioGRID) [PMID 32296183]; NEDD9 (IntAct) [PMID 20360068]; NEK2 (IntAct) [PMID 26290419]; NXF1 (BioGRID) [PMID 34133714].
KIF24 interacts with PLK1 (BioGRID) [PMID 33961781]; PRKAA2 (IntAct/BioGRID) [PMID 25416956]; PRPF6 (BioGRID) [PMID 34133714]; PUSL1 (BioGRID) [PMID 33961781]; PYGB (BioGRID) [PMID 33961781]; RANBP3L (IntAct/BioGRID) [PMID 32296183]; RNF8 (IntAct/BioGRID) [PMID 32296183]; RPS19BP1 (IntAct/BioGRID) [PMID 26496610]; SKP2 (BioGRID) [PMID 34237211]; SYT6 (IntAct/BioGRID) [PMID 32296183]; TSNAX (IntAct/BioGRID) [PMID 26496610]; VIRMA (BioGRID) [PMID 29507755]; WDR47 (BioGRID) [PMID 33961781].